HP_SPINAL_RIGIDITY
Homo sapiens, MSigDB 2026.2.Hs, Human Phenotype Ontology

Spinal rigidity. Reduced ability to move the vertebral column with a resulting limitation of neck and trunk flexion. [https://orcid.org/0000-0002-0736-9199, PMID:11601420, PMID:2246660]

Exact source: HP:0003306

Members (57):
- VAMP1 (vesicle associated membrane protein 1)
- KBTBD13 (kelch repeat and BTB domain containing 13)
- MYMK (myomaker, myoblast fusion factor)
- TTN (titin)
- CAVIN1 (caveolae associated protein 1)
- TRIP4 (thyroid hormone receptor interactor 4)
- DYSF (dysferlin)
- JPH1 (junctophilin 1)
- HSPG2 (heparan sulfate proteoglycan 2)
- ACVR1 (activin A receptor type 1)
- MYPN (myopalladin)
- MYH7 (myosin heavy chain 7)
- HMGCS1 (3-hydroxy-3-methylglutaryl-CoA synthase 1)
- COL2A1 (collagen type II alpha 1 chain)
- POMT2 (protein O-mannosyltransferase 2)
- DNAJB4 (DnaJ heat shock protein family (Hsp40) member B4)
- COL6A2 (collagen type VI alpha 2 chain)
- SYNE1 (spectrin repeat containing nuclear envelope protein 1)
- COL6A3 (collagen type VI alpha 3 chain)
- FKTN (fukutin)
- SCN4A (sodium voltage-gated channel alpha subunit 4)
- MGME1 (mitochondrial genome maintenance exonuclease 1)
- INPP5K (inositol polyphosphate-5-phosphatase K)
- TNNT1 (troponin T1, slow skeletal type)
- DES (desmin)
- BAG3 (BAG cochaperone 3)
- TOR1AIP1 (torsin 1A interacting protein 1)
- KY (kyphoscoliosis peptidase)
- FILIP1 (filamin A interacting protein 1)
- SNUPN (snurportin 1)
- TRIM63 (tripartite motif containing 63)
- ERLIN2 (ER lipid raft associated 2)
- KLHL41 (kelch like family member 41)
- POMT1 (protein O-mannosyltransferase 1)
- TMEM43 (transmembrane protein 43)
- NEB (nebulin)
- SYNE2 (spectrin repeat containing nuclear envelope protein 2)
- LMNA (lamin A/C)
- LMOD3 (leiomodin 3)
- COL12A1 (collagen type XII alpha 1 chain)
- EMD (emerin)
- TPM2 (tropomyosin 2)
- ACTA1 (actin alpha 1, skeletal muscle)
- CAPN3 (calpain 3)
- FHL1 (four and a half LIM domains 1)
- CFL2 (cofilin 2)
- JAG2 (jagged canonical Notch ligand 2)
- ADAMTS15 (ADAM metallopeptidase with thrombospondin type 1 motif 15)
- HSPB8 (heat shock protein family B (small) member 8)
- ORAI1 (ORAI calcium release-activated calcium modulator 1)
- MYBPC1 (myosin binding protein C1)
- COL6A1 (collagen type VI alpha 1 chain)
- SELENON (selenoprotein N)
- TPM3 (tropomyosin 3)
- COL13A1 (collagen type XIII alpha 1 chain)
- TNPO3 (transportin 3)
- PYROXD1 (pyridine nucleotide-disulphide oxidoreductase domain 1)
